SEC13 (Homo sapiens): relations recorded in curated interaction databases

SEC13 interacts with AAGAB (IntAct) [PMID 28877994]; AAK1 (IntAct) [PMID 28877994]; AASDHPPT (IntAct) [PMID 28877994]; ABLIM1 (IntAct) [PMID 28877994]; ACAA1 (IntAct) [PMID 28877994]; ACAT1 (IntAct) [PMID 28877994]; ACLY (IntAct) [PMID 28877994]; ACTC1 (IntAct) [PMID 28877994]; ACTG1 (IntAct) [PMID 28877994]; ACTL8 (IntAct) [PMID 28877994]; ACTN1 (IntAct) [PMID 28877994]; ACTN4 (IntAct) [PMID 28877994]; ACTR1A (IntAct) [PMID 28877994]; ACTR2 (IntAct) [PMID 28877994]; ACTR3 (IntAct) [PMID 28877994]; ACY1 (IntAct/BioGRID) [PMID 26186194, 28514442, 33961781]; ADA (IntAct) [PMID 28877994]; ADD1 (IntAct) [PMID 28877994]; ADD3 (IntAct) [PMID 28877994]; ADGRF5 (IntAct/BioGRID) [PMID 32296183]; ADRM1 (IntAct) [PMID 28877994]; AGO2 (IntAct) [PMID 28877994]; AHCTF1 (IntAct) [PMID 24315095]; AHCY (IntAct) [PMID 28877994]; AHNAK (IntAct) [PMID 28877994].
SEC13 interacts with AHSA1 (IntAct/BioGRID) [PMID 26344197, 28877994]; AIMP1 (IntAct) [PMID 28877994]; AIMP2 (IntAct) [PMID 28877994]; AKIRIN1 (BioGRID) [PMID 34711951]; AKIRIN2 (BioGRID) [PMID 34711951]; ALDOA (IntAct) [PMID 28877994]; ALPG (IntAct) [PMID 28877994]; ALPI (IntAct) [PMID 28877994]; ANXA2 (IntAct) [PMID 28877994]; ANXA7 (IntAct) [PMID 28877994]; AP1B1 (IntAct) [PMID 28877994]; AP1G1 (IntAct) [PMID 28877994]; AP1M1 (IntAct) [PMID 28877994]; AP1M2 (IntAct) [PMID 28877994]; AP1S2 (IntAct/BioGRID) [PMID 26496610]; AP2A1 (IntAct) [PMID 28877994]; AP2A2 (IntAct) [PMID 28877994]; AP2B1 (IntAct) [PMID 28877994]; AP2M1 (IntAct) [PMID 28877994]; APOBEC3F (IntAct) [PMID 28877994]; APOE (IntAct) [PMID 28877994]; AR (BioGRID) [PMID 32814769]; ARF6 (IntAct) [PMID 17353931]; ARFGAP1 (IntAct) [PMID 28877994]; ARHGAP18 (BioGRID) [PMID 35271311].
SEC13 interacts with ARIH1 (BioGRID) [PMID 27565346]; ARPC1A (IntAct) [PMID 28877994]; ARPC1B (IntAct) [PMID 28877994]; ARPC2 (IntAct) [PMID 28877994]; ASH2L (IntAct) [PMID 28877994]; ATF1 (BioGRID) [PMID 25192599]; ATG16L1 (BioGRID) [PMID 30196744, 37689310]; ATP1A1 (IntAct) [PMID 28877994]; ATP1B3 (IntAct) [PMID 28877994]; ATP6AP1 (IntAct) [PMID 28877994]; ATP6V0A1 (IntAct) [PMID 28877994]; ATP6V0D1 (IntAct) [PMID 28877994]; ATP6V1A (IntAct) [PMID 28877994]; ATP6V1C1 (IntAct) [PMID 28877994]; ATXN2L (IntAct) [PMID 28877994]; AURKA (IntAct) [PMID 28877994]; AURKB (IntAct/BioGRID) [PMID 32707033]; B9D2 (IntAct/BioGRID) [PMID 26638075]; BAG3 (BioGRID) [PMID 23824909]; BAG5 (IntAct) [PMID 28877994]; BAP1 (BioGRID) [PMID 35446349]; BASP1 (IntAct) [PMID 28877994]; BCR (IntAct/BioGRID) [PMID 26186194, 28514442, 33961781]; BET1 (IntAct/BioGRID) [PMID 29568061]; BIN1 (IntAct) [PMID 28877994].
SEC13 interacts with BMP2K (IntAct) [PMID 28877994]; BOD1L1 (IntAct) [PMID 28877994]; BRCA1 (BioGRID) [PMID 26831064]; BST2 (IntAct) [PMID 28877994]; BUB3 (IntAct) [PMID 28877994]; BZW1 (IntAct) [PMID 28877994]; C10orf88 (IntAct) [PMID 28877994]; C1QBP (IntAct) [PMID 28877994]; C1orf198 (IntAct) [PMID 28877994]; C1orf35 (IntAct) [PMID 28877994]; CADM1 (IntAct) [PMID 28877994]; CALCOCO1 (IntAct) [PMID 28877994]; CALCOCO2 (IntAct) [PMID 28877994]; CALD1 (IntAct) [PMID 28877994]; CALR (IntAct) [PMID 28877994]; CAPRIN1 (IntAct) [PMID 28877994]; CAPZA1 (IntAct) [PMID 28877994]; CAPZA2 (IntAct) [PMID 28877994]; CASK (IntAct) [PMID 28877994]; CASTOR2 (BioGRID) [PMID 35831314]; CCAR2 (IntAct) [PMID 28877994]; CCNA1 (IntAct) [PMID 17353931]; CCNY (IntAct) [PMID 28877994]; CCT3 (IntAct) [PMID 28877994]; CCT5 (IntAct/BioGRID) [PMID 28877994, 35271311].
SEC13 interacts with CCT6A (IntAct) [PMID 28877994]; CCT8 (IntAct) [PMID 28877994]; CD2AP (IntAct) [PMID 28877994]; CD55 (IntAct) [PMID 28877994]; CDCA3 (IntAct) [PMID 28877994]; CDH1 (IntAct) [PMID 28877994]; CDK8 (IntAct) [PMID 29568061]; CEBPA (IntAct) [PMID 28877994]; CEP192 (IntAct) [PMID 35709258]; CFAP43 (BioGRID) [PMID 32296183]; CFL1 (IntAct) [PMID 28877994]; CFTR (IntAct) [PMID 31324722]; CGN (IntAct) [PMID 28877994]; CHMP4B (IntAct) [PMID 28877994]; CHORDC1 (IntAct) [PMID 28877994]; CIAO1 (IntAct) [PMID 28877994]; CIAPIN1 (IntAct) [PMID 28877994]; CIC (BioGRID) [PMID 29844126]; CKAP4 (IntAct) [PMID 28877994]; CKB (IntAct) [PMID 28877994]; CLDN12 (IntAct/BioGRID) [PMID 21988832]; CLDND1 (IntAct) [PMID 28877994]; CLINT1 (IntAct) [PMID 28877994]; CLNS1A (IntAct) [PMID 28877994]; CLTA (IntAct/BioGRID) [PMID 28877994, 35271311].
SEC13 interacts with CLTB (IntAct/BioGRID) [PMID 26496610, 28877994, 35271311]; CLTC (IntAct/BioGRID) [PMID 26496610, 28877994]; CLU (IntAct) [PMID 28877994]; CMAS (IntAct) [PMID 28877994]; CNN2 (IntAct) [PMID 28877994]; CNN3 (IntAct) [PMID 28877994]; CNOT9 (BioGRID) [PMID 29395067]; CNP (IntAct) [PMID 28877994]; CNTN4 (IntAct) [PMID 28877994]; COBL (IntAct) [PMID 28877994]; COBLL1 (IntAct) [PMID 28877994]; COPG1 (IntAct) [PMID 28877994]; COPS3 (IntAct) [PMID 28877994]; COPS4 (IntAct) [PMID 28877994]; CORO1B (IntAct) [PMID 28877994]; CORO1C (IntAct) [PMID 28877994]; CPNE1 (IntAct) [PMID 28877994]; CPSF3 (IntAct) [PMID 28877994]; CRACD (IntAct) [PMID 28877994]; CRKL (IntAct) [PMID 28877994]; CSNK1A1 (IntAct/BioGRID) [PMID 23455922, 27684187, 28877994, 32707033, 35271311]; CSNK1D (IntAct/BioGRID) [PMID 28877994, 32707033]; CSNK1E (IntAct/BioGRID) [PMID 23455922, 32707033]; CSNK1G3 (IntAct) [PMID 28877994]; CSNK2A1 (IntAct) [PMID 28877994].
SEC13 interacts with CTNNA1 (IntAct) [PMID 28877994]; CTNNB1 (IntAct/BioGRID) [PMID 27684187, 28877994]; CTNND1 (IntAct) [PMID 28877994]; CTTN (IntAct) [PMID 28877994]; CUL3 (IntAct/BioGRID) [PMID 21145461, 35563538]; CUL4A (BioGRID) [PMID 30945288]; CUL5 (BioGRID) [PMID 35831314]; CUL7 (BioGRID) [PMID 31343991]; CXADR (IntAct) [PMID 28877994]; CXXC1 (IntAct) [PMID 28877994]; CYLD (BioGRID) [PMID 31067453]; DAB2 (IntAct) [PMID 28877994]; DARS1 (BioGRID) [PMID 35831314]; DBN1 (IntAct) [PMID 28877994]; DCAF7 (IntAct) [PMID 28877994]; DCP1A (IntAct) [PMID 28877994]; DCP1B (IntAct) [PMID 28877994]; DCUN1D3 (IntAct) [PMID 28877994]; DDIT4L (IntAct) [PMID 32296183]; DDX1 (IntAct) [PMID 28877994]; DDX17 (IntAct) [PMID 28877994]; DDX20 (IntAct) [PMID 28877994]; DDX21 (IntAct) [PMID 28877994]; DDX3X (IntAct) [PMID 28877994]; DDX41 (IntAct) [PMID 28877994].
SEC13 interacts with DDX42 (IntAct) [PMID 28877994]; DDX5 (IntAct) [PMID 28877994]; DDX6 (IntAct) [PMID 28877994]; DENND1A (IntAct) [PMID 28877994]; DHCR7 (IntAct) [PMID 28877994]; DHPS (IntAct) [PMID 28877994]; DHX15 (IntAct) [PMID 28877994]; DICER1 (IntAct) [PMID 21858095, 28877994]; DLG1 (IntAct) [PMID 28877994]; DLST (IntAct) [PMID 28877994]; DNAAF10 (BioGRID) [PMID 28561026]; DNAJA1 (IntAct) [PMID 28877994]; DNAJA2 (IntAct) [PMID 28877994]; DNAJA3 (IntAct) [PMID 28877994]; DNAJB1 (IntAct) [PMID 28877994]; DNAJB11 (IntAct) [PMID 28877994]; DNAJB12 (IntAct) [PMID 28877994]; DNAJB2 (IntAct) [PMID 28877994]; DNMBP (IntAct) [PMID 28877994]; DOCK3 (IntAct/BioGRID) [PMID 32203420]; DPP4 (IntAct) [PMID 28877994]; DRG1 (IntAct) [PMID 28877994]; DSG2 (IntAct) [PMID 28877994]; DSP (IntAct) [PMID 28877994]; DYRK2 (IntAct) [PMID 32707033].
SEC13 interacts with E2F4 (BioGRID) [PMID 35253629]; ECT2 (BioGRID) [PMID 31586073]; EDC3 (IntAct) [PMID 28877994]; EDC4 (IntAct) [PMID 28877994]; EDEM3 (BioGRID) [PMID 28366632]; EEA1 (IntAct/BioGRID) [PMID 29568061]; EEF1A1 (IntAct) [PMID 28877994]; EEF1D (IntAct) [PMID 28877994]; EEF1G (IntAct) [PMID 28877994]; EEF2 (IntAct) [PMID 28877994]; EGFR (IntAct/BioGRID/HPRD) [PMID 16799092]; EHD1 (IntAct) [PMID 28877994]; EIF2S1 (IntAct) [PMID 28877994]; EIF3A (IntAct) [PMID 28877994]; EIF3B (IntAct) [PMID 28877994]; EIF3D (IntAct) [PMID 28877994]; EIF3G (IntAct) [PMID 28877994]; EIF3H (IntAct) [PMID 28877994]; EIF3I (IntAct) [PMID 28877994]; EIF3J (IntAct) [PMID 28877994]; EIF3M (IntAct) [PMID 28877994]; EIF4A1 (IntAct) [PMID 28877994]; EIF4A3 (IntAct) [PMID 28877994]; EIF4B (IntAct) [PMID 28877994]; EIF4ENIF1 (IntAct) [PMID 28877994].
SEC13 interacts with EIF6 (IntAct) [PMID 17353931]; ELAVL1 (IntAct) [PMID 28877994]; ELF4 (IntAct/BioGRID) [PMID 35140242]; EMC4 (BioGRID) [PMID 27342126]; EMD (IntAct) [PMID 28877994]; EML4 (IntAct) [PMID 28877994]; EMP2 (IntAct) [PMID 28877994]; EPB41L1 (IntAct) [PMID 28877994]; EPB41L2 (IntAct) [PMID 28877994]; EPB41L5 (IntAct) [PMID 28877994]; EPCAM (IntAct) [PMID 28877994]; EPHA8 (IntAct/BioGRID) [PMID 35384245]; EPN1 (IntAct) [PMID 28877994]; EPN3 (IntAct) [PMID 28877994]; EPRS1 (IntAct) [PMID 28877994]; EPS15 (IntAct) [PMID 28877994]; EPS15L1 (IntAct) [PMID 28877994]; EPS8L2 (IntAct) [PMID 28877994]; EPSTI1 (IntAct) [PMID 28877994]; ERAL1 (IntAct) [PMID 28877994]; ERLIN1 (IntAct) [PMID 28877994]; ERLIN2 (IntAct) [PMID 28877994]; ERP44 (IntAct) [PMID 28877994]; ESR1 (IntAct/BioGRID) [PMID 31527615]; ESR2 (IntAct/BioGRID) [PMID 25604459, 29509190].
SEC13 interacts with ETV6 (IntAct/BioGRID) [PMID 35140242]; EWSR1 (BioGRID) [PMID 24999758]; EXOSC7 (IntAct) [PMID 28877994]; EXOSC8 (IntAct) [PMID 28877994]; EZR (IntAct) [PMID 28877994]; FAF1 (BioGRID) [PMID 28443643]; FAM221A (IntAct) [PMID 28877994]; FAM83H (BioGRID) [PMID 33961781]; FARP1 (IntAct) [PMID 28877994]; FASN (IntAct) [PMID 28877994]; FBXO22 (IntAct) [PMID 28877994]; FCHO2 (IntAct) [PMID 28877994]; FDFT1 (IntAct) [PMID 28877994]; FDPS (BioGRID) [PMID 35831314]; FH (IntAct) [PMID 28877994]; FLII (IntAct) [PMID 28877994]; FLNA (IntAct/BioGRID) [PMID 26496610, 28877994]; FLNB (BioGRID) [PMID 26344197]; FLOT1 (IntAct) [PMID 28877994]; FLOT2 (IntAct) [PMID 28877994]; FLYWCH2 (IntAct/BioGRID) [PMID 28514442]; FMNL2 (IntAct) [PMID 28877994]; FMR1 (IntAct) [PMID 28877994]; FN3K (IntAct) [PMID 28877994]; FOLR1 (IntAct) [PMID 28877994].
SEC13 interacts with FUS (IntAct/BioGRID) [PMID 25192599, 28877994]; FXR1 (IntAct) [PMID 28877994]; G3BP1 (IntAct) [PMID 28877994]; G3BP2 (IntAct) [PMID 28877994]; GAK (IntAct/BioGRID) [PMID 26496610, 28877994]; GANAB (IntAct) [PMID 28877994]; GAPDH (IntAct) [PMID 28877994]; GATA4 (IntAct/BioGRID) [PMID 35140242]; GDI2 (IntAct) [PMID 28877994]; GEMIN2 (IntAct) [PMID 28877994]; GEMIN4 (IntAct) [PMID 28877994]; GEMIN5 (IntAct) [PMID 28877994]; GEMIN8 (IntAct) [PMID 28877994]; GGH (IntAct) [PMID 28877994]; GIPC1 (IntAct) [PMID 28877994]; GJA1 (IntAct) [PMID 28877994]; GJD3 (BioGRID) [PMID 34079125]; GLDC (IntAct) [PMID 28877994]; GLG1 (IntAct) [PMID 28877994]; GLRX3 (IntAct) [PMID 28877994]; GNA11 (IntAct) [PMID 28877994]; GNA13 (IntAct) [PMID 28877994]; GNAI2 (IntAct) [PMID 28877994]; GNAI3 (IntAct) [PMID 28877994]; GNAQ (IntAct) [PMID 28877994].
SEC13 interacts with GNAS (IntAct) [PMID 28877994]; GNB1 (IntAct) [PMID 28877994]; GNB2 (IntAct) [PMID 28877994]; GNPDA1 (IntAct) [PMID 28877994]; GPC1 (IntAct) [PMID 28877994]; GPC3 (IntAct) [PMID 28877994]; GPRC5A (IntAct) [PMID 28877994]; GPRC5C (IntAct) [PMID 28877994]; GRWD1 (BioGRID) [PMID 35271311]; GSN (IntAct) [PMID 28877994]; GTF2I (IntAct) [PMID 28877994]; GTSE1 (IntAct/BioGRID) [PMID 26496610]; GULP1 (IntAct) [PMID 28877994]; H1-2 (IntAct) [PMID 28877994]; H1-5 (IntAct) [PMID 28877994]; HADHA (IntAct) [PMID 28877994]; HADHB (IntAct) [PMID 28877994]; HAPLN2 (IntAct/BioGRID) [PMID 32296183]; HCFC1 (IntAct) [PMID 28877994]; HDAC2 (BioGRID) [PMID 30737378]; HDLBP (IntAct) [PMID 28877994]; HELZ (IntAct) [PMID 28877994]; HEXIM1 (BioGRID) [PMID 29845934]; HIP1 (IntAct) [PMID 28877994]; HLA-A (IntAct) [PMID 28877994].
SEC13 interacts with HLA-B (IntAct) [PMID 17353931]; HNRNPA0 (IntAct) [PMID 28877994]; HNRNPA1 (IntAct) [PMID 28877994]; HNRNPA2B1 (IntAct/BioGRID) [PMID 28877994, 35271311]; HNRNPA3 (IntAct) [PMID 28877994]; HNRNPAB (IntAct) [PMID 28877994]; HNRNPC (IntAct) [PMID 28877994]; HNRNPD (IntAct) [PMID 28877994]; HNRNPDL (IntAct) [PMID 28877994]; HNRNPF (IntAct) [PMID 28877994]; HNRNPH3 (IntAct) [PMID 28877994]; HNRNPK (IntAct) [PMID 28877994]; HNRNPL (IntAct) [PMID 28877994]; HNRNPM (IntAct) [PMID 28877994]; HSD17B4 (IntAct) [PMID 28877994]; HSDL2 (IntAct) [PMID 28877994]; HSP90AA1 (IntAct) [PMID 28877994]; HSP90AB1 (IntAct) [PMID 28877994]; HSP90B1 (IntAct) [PMID 28877994]; HSPA1A (IntAct) [PMID 28877994]; HSPA1B (IntAct) [PMID 28877994]; HSPA5 (IntAct) [PMID 28877994]; HSPA8 (IntAct) [PMID 28877994]; HSPA9 (IntAct) [PMID 28877994]; HSPB1 (IntAct/BioGRID) [PMID 25277244].
SEC13 interacts with HSPBP1 (IntAct) [PMID 28877994]; HSPD1 (IntAct) [PMID 28877994]; HSPH1 (IntAct) [PMID 28877994]; HTR1A (BioGRID) [PMID 35199941]; HTT (IntAct/BioGRID) [PMID 25959826, 32814053]; HYCC1 (IntAct) [PMID 28877994]; IARS1 (IntAct) [PMID 28877994]; IDH1 (IntAct) [PMID 28877994]; IFI16 (BioGRID) [PMID 25693804]; IGF2BP1 (IntAct) [PMID 28877994]; IGF2BP2 (IntAct) [PMID 28877994]; IGF2BP3 (IntAct) [PMID 28877994]; ILF2 (IntAct) [PMID 28877994]; INPP5A (IntAct) [PMID 28877994]; IQGAP1 (IntAct) [PMID 28877994]; ITFG1 (BioGRID) [PMID 25437307]; ITM2B (IntAct) [PMID 28877994]; JUP (IntAct) [PMID 28877994]; KCTD3 (IntAct) [PMID 28877994]; KHDRBS1 (IntAct) [PMID 28877994]; KHSRP (IntAct) [PMID 28877994]; KIF20A (BioGRID) [PMID 31586073]; KIF5B (IntAct) [PMID 28877994]; KIN (IntAct) [PMID 28877994]; KLF16 (IntAct/BioGRID) [PMID 35140242].
SEC13 interacts with KLF8 (IntAct/BioGRID) [PMID 35140242]; KLHL12 (BioGRID) [PMID 27716508, 35120648, 35271311]; KPNA1 (IntAct) [PMID 28877994]; KPNA3 (IntAct) [PMID 28877994]; KPNB1 (IntAct) [PMID 28877994]; KRAS (BioGRID) [PMID 27684187]; KRT18 (BioGRID) [PMID 35831314]; L1TD1 (IntAct) [PMID 25702638]; LACTB (IntAct) [PMID 28877994]; LAD1 (IntAct) [PMID 28877994]; LAMP1 (BioGRID) [PMID 28199306]; LARP1 (IntAct) [PMID 28877994]; LASP1 (IntAct) [PMID 28877994]; LDHA (IntAct) [PMID 28877994]; LDHB (IntAct) [PMID 28877994]; LGALS8 (IntAct) [PMID 28877994]; LIMA1 (IntAct) [PMID 28877994]; LIMCH1 (IntAct) [PMID 28877994]; LMNA (IntAct/BioGRID) [PMID 28877994, 29568061]; LMNB1 (IntAct) [PMID 28877994]; LMO7 (IntAct) [PMID 28877994]; LRPAP1 (IntAct) [PMID 28877994]; LRPPRC (IntAct) [PMID 28877994]; LRRC59 (IntAct) [PMID 28877994]; LSM11 (IntAct) [PMID 28877994].
SEC13 interacts with LSM14A (IntAct) [PMID 28877994]; LTB4R2 (IntAct/BioGRID) [PMID 28298427]; LUZP1 (IntAct) [PMID 28877994]; MALSU1 (IntAct) [PMID 28877994]; MAP4 (IntAct) [PMID 28877994]; MAP7D2 (IntAct) [PMID 28877994]; MAPK1 (IntAct) [PMID 28877994]; MAPK14 (IntAct) [PMID 28877994]; MAPK9 (BioGRID) [PMID 23602568]; MAPT (IntAct) [PMID 35063084]; MARCKS (IntAct) [PMID 28877994]; MARCKSL1 (IntAct) [PMID 28877994]; MATR3 (IntAct) [PMID 28877994]; MCC (IntAct) [PMID 17353931]; MCFD2 (BioGRID) [PMID 35271311]; MCM2 (BioGRID) [PMID 25963833]; MCM3 (IntAct) [PMID 28877994]; MCM5 (IntAct) [PMID 28877994]; MDH1 (IntAct) [PMID 28877994]; MDH2 (IntAct) [PMID 28877994]; MED4 (IntAct/BioGRID) [PMID 26186194, 28877994, 33961781]; MFGE8 (IntAct) [PMID 28877994]; MICALL1 (IntAct) [PMID 28877994]; MIOS (IntAct/BioGRID) [PMID 25263562, 26186194, 28199315, 28514442, 33961781, 35271311]; MISP (IntAct) [PMID 28877994].
SEC13 interacts with MOCOS (IntAct) [PMID 28877994]; MOV10 (IntAct) [PMID 28877994]; MPRIP (IntAct) [PMID 28877994]; MSI2 (IntAct) [PMID 28877994]; MTUS1 (IntAct) [PMID 28877994]; MTUS2 (IntAct) [PMID 28877994]; MVP (IntAct) [PMID 28877994]; MYCN (BioGRID) [PMID 35013218]; MYH9 (IntAct) [PMID 28877994]; MYL12B (IntAct) [PMID 28877994]; MYL6 (IntAct) [PMID 28877994]; MYO18A (IntAct) [PMID 28877994]; MYO1B (IntAct) [PMID 28877994]; MYO1D (IntAct) [PMID 28877994]; MYO6 (IntAct) [PMID 28877994]; MYOF (IntAct) [PMID 28877994]; NACA (IntAct) [PMID 28877994]; NAGK (IntAct) [PMID 28877994]; NAP1L1 (IntAct) [PMID 28877994]; NAPA (IntAct) [PMID 28877994]; NAPG (IntAct) [PMID 28877994]; NAPRT (BioGRID) [PMID 26344197]; NCBP1 (IntAct) [PMID 28877994]; NCL (IntAct) [PMID 28877994]; NDE1 (IntAct) [PMID 28877994].
SEC13 interacts with NDUFS2 (IntAct) [PMID 28877994]; NECAP1 (IntAct) [PMID 28877994]; NHERF2 (IntAct) [PMID 28877994]; NHLRC2 (BioGRID) [PMID 31594818]; NKX2-1 (BioGRID) [PMID 28192407]; NMRAL1 (BioGRID) [PMID 31796584]; NPM1 (IntAct) [PMID 28877994]; NPRL2 (IntAct) [PMID 28199315]; NPRL3 (IntAct) [PMID 28199315]; NRBF2 (BioGRID) [PMID 35271311]; NSF (IntAct) [PMID 28877994]; NUDC (IntAct) [PMID 28877994]; NUDCD1 (IntAct) [PMID 29021621]; NUFIP2 (IntAct) [PMID 28877994]; NUMB (IntAct) [PMID 28877994]; NUP107 (IntAct/BioGRID) [PMID 15146057, 17360435, 20676042, 24315095, 24981860, 26186194 and 5 more]; NUP133 (IntAct/BioGRID) [PMID 15146057, 24315095, 26186194, 28514442, 33961781, 35271311 and 1 more]; NUP160 (IntAct/BioGRID) [PMID 15146057, 24315095, 26186194, 28514442, 33961781, 35271311 and 1 more]; NUP37 (IntAct/BioGRID) [PMID 15146057, 24315095, 24981860, 26186194, 27194810, 28514442 and 3 more]; NUP42 (IntAct) [PMID 27194810]; NUP43 (IntAct/BioGRID) [PMID 24315095, 24981860, 26186194, 28514442, 33961781, 35831314]; NUP62 (IntAct) [PMID 27194810]; NUP85 (IntAct/BioGRID) [PMID 15146057, 24315095, 26186194, 28514442, 33961781, 35271311 and 1 more]; NUP98 (IntAct/BioGRID/HPRD) [PMID 14517296, 24981860, 26186194, 28514442, 33961781, 35271311 and 1 more]; NUPR1 (BioGRID) [PMID 32780723].
SEC13 interacts with NWD1 (IntAct) [PMID 28877994]; OAS1 (IntAct) [PMID 28877994]; OAT (IntAct) [PMID 28877994]; OCLN (IntAct) [PMID 28877994]; OCRL (IntAct) [PMID 25107275, 28877994]; OGT (IntAct) [PMID 28877994]; OLA1 (IntAct) [PMID 28877994]; OSBPL8 (IntAct) [PMID 28877994]; P4HB (IntAct) [PMID 28877994]; PA2G4 (IntAct) [PMID 28877994]; PABPC1 (IntAct) [PMID 28877994]; PACSIN2 (IntAct) [PMID 28877994]; PAICS (IntAct) [PMID 28877994]; PALM (IntAct) [PMID 28877994]; PALM2AKAP2 (IntAct) [PMID 28877994]; PALM3 (IntAct) [PMID 28877994]; PALS1 (IntAct) [PMID 28877994]; PATL1 (IntAct) [PMID 28877994]; PAWR (IntAct) [PMID 28877994]; PBXIP1 (IntAct) [PMID 28877994]; PCBP1 (IntAct) [PMID 28877994]; PCBP2 (IntAct) [PMID 28877994]; PCNA (IntAct) [PMID 28877994]; PCYT1A (IntAct) [PMID 28877994]; PDCD6 (BioGRID) [PMID 27716508, 35271311].
SEC13 interacts with PDHA1 (IntAct) [PMID 28877994]; PDLIM1 (IntAct) [PMID 28877994]; PDLIM2 (IntAct) [PMID 28877994]; PDPK1 (BioGRID) [PMID 35831314]; PGD (IntAct) [PMID 28877994]; PGK1 (IntAct) [PMID 28877994]; PHB2 (IntAct) [PMID 28877994]; PHGDH (IntAct) [PMID 28877994]; PICALM (IntAct/BioGRID) [PMID 26496610, 28877994]; PIH1D1 (BioGRID) [PMID 28515276]; PIK3C2A (IntAct) [PMID 28877994]; PLBD1 (IntAct) [PMID 28877994]; PLEKHA4 (BioGRID) [PMID 31091453]; PLEKHA7 (IntAct) [PMID 28877994]; PLEKHG3 (IntAct) [PMID 28877994]; PLEKHM1 (IntAct/BioGRID) [PMID 33452816]; PLIN3 (IntAct) [PMID 28877994]; PLS1 (IntAct) [PMID 28877994]; PLS3 (IntAct) [PMID 28877994]; PNN (IntAct) [PMID 28877994]; POLDIP2 (IntAct) [PMID 28877994]; POLR2E (BioGRID) [PMID 22863883]; POM121 (IntAct) [PMID 27194810]; PON2 (IntAct) [PMID 28877994]; POTEE (IntAct) [PMID 28877994].
SEC13 interacts with PPA1 (IntAct) [PMID 28877994]; PPL (IntAct) [PMID 28877994]; PPME1 (IntAct) [PMID 28877994]; PPP1CA (IntAct/BioGRID) [PMID 28877994, 29669786]; PPP1CB (IntAct) [PMID 28877994]; PPP1R12A (IntAct) [PMID 28877994]; PPP1R9B (IntAct) [PMID 28877994]; PPP2CB (IntAct) [PMID 28877994]; PPP2R1A (IntAct) [PMID 28877994]; PPWD1 (IntAct/BioGRID) [PMID 28514442, 33961781]; PRKACA (IntAct) [PMID 28877994]; PRKAG1 (IntAct) [PMID 28877994]; PRKN (BioGRID) [PMID 35256949]; PRMT1 (IntAct) [PMID 28877994]; PRMT5 (IntAct) [PMID 28877994]; PROCR (IntAct) [PMID 28877994]; PRPF19 (BioGRID) [PMID 22863883]; PRPF38A (IntAct/BioGRID) [PMID 26186194, 28514442, 33961781]; PRPSAP2 (IntAct) [PMID 28877994]; PRSS8 (IntAct) [PMID 28877994]; PSMB1 (BioGRID) [PMID 22863883]; PSMC5 (IntAct) [PMID 28877994]; PSMC6 (IntAct) [PMID 28877994]; PSMD11 (IntAct) [PMID 28877994]; PSMD13 (IntAct) [PMID 28877994].
SEC13 interacts with PSMD6 (IntAct) [PMID 28877994]; PSMD7 (IntAct) [PMID 28877994]; PSME1 (BioGRID) [PMID 35831314]; PTBP1 (IntAct) [PMID 28877994]; PTPN1 (BioGRID) [PMID 32877691]; PURA (IntAct) [PMID 28877994]; QARS1 (IntAct) [PMID 28877994]; QPRT (IntAct) [PMID 28877994]; QRICH1 (BioGRID) [PMID 26186194, 33961781]; RAB11A (BioGRID) [PMID 10747849]; RAB14 (BioGRID) [PMID 35271311]; RABGGTA (BioGRID) [PMID 35271311]; RAD52 (IntAct/BioGRID) [PMID 19338310]; RAE1 (IntAct) [PMID 28877994]; RAF1 (BioGRID) [PMID 36244648]; RAI14 (IntAct) [PMID 28877994]; RALBP1 (IntAct) [PMID 28877994]; RALY (IntAct) [PMID 28877994]; RARS1 (IntAct) [PMID 28877994]; RBBP5 (IntAct) [PMID 28877994]; RBM4 (IntAct) [PMID 28877994]; RCN1 (IntAct) [PMID 28877994]; RDX (IntAct) [PMID 28877994]; RECQL4 (BioGRID) [PMID 29229926]; REPS1 (IntAct) [PMID 28877994].
SEC13 interacts with RFC4 (IntAct) [PMID 28877994]; RMND5A (BioGRID) [PMID 29911972]; RNF2 (BioGRID) [PMID 24457600]; RNF43 (BioGRID) [PMID 35676246]; RNH1 (IntAct) [PMID 28877994]; RP2 (IntAct) [PMID 28877994]; RPL4 (IntAct) [PMID 28877994]; RPL5 (IntAct) [PMID 28877994]; RPL6 (IntAct) [PMID 28877994]; RPLP0 (IntAct) [PMID 28877994]; RPN1 (IntAct) [PMID 28877994]; RPRD1B (IntAct) [PMID 28877994]; RPSA (IntAct) [PMID 28877994]; RRBP1 (IntAct) [PMID 28877994]; RSPRY1 (IntAct) [PMID 28877994]; RTF2 (IntAct) [PMID 28877994]; SAFB (IntAct) [PMID 28877994]; SAR1A (BioGRID) [PMID 35271311, 35844135]; SAR1B (BioGRID) [PMID 35844135]; SARS1 (BioGRID) [PMID 26344197]; SCYL1 (IntAct/BioGRID) [PMID 32707033]; SDC4 (IntAct) [PMID 28877994]; SEC16A (IntAct/BioGRID) [PMID 25201882, 26496610, 28514442, 33961781, 35271311]; SEC16B (IntAct/BioGRID/HPRD) [PMID 16189514, 25416956, 28514442, 32296183, 33961781]; SEC23A (IntAct/BioGRID) [PMID 18692470, 22939629, 26344197, 28877994, 35271311].
SEC13 interacts with SEC23B (IntAct/BioGRID) [PMID 26344197, 28877994, 30596474]; SEC23IP (BioGRID) [PMID 35271311]; SEC24A (BioGRID) [PMID 30596474]; SEC24B (BioGRID) [PMID 26344197, 30596474, 35271311]; SEC24C (IntAct/BioGRID) [PMID 18692470, 28877994, 30596474]; SEC24D (BioGRID) [PMID 30596474]; SEC31A (IntAct/DIP/BioGRID/HPRD) [PMID 10788476, 15146057, 16407955, 18692470, 19822759, 22939629 and 7 more]; SEH1L (IntAct/BioGRID) [PMID 24315095, 26186194, 26496610, 27194810, 28199315, 28877994 and 3 more]; SEMA7A (IntAct) [PMID 28877994]; SEPHS1 (IntAct/BioGRID) [PMID 26344197, 28877994]; SEPTIN2 (IntAct) [PMID 28877994]; SEPTIN7 (IntAct) [PMID 28877994]; SERPINB1 (IntAct) [PMID 28877994]; SERPINH1 (IntAct) [PMID 28877994]; SESN2 (IntAct/BioGRID) [PMID 26186194, 28514442, 33961781]; SET (IntAct) [PMID 28877994]; SETD1A (IntAct) [PMID 28877994]; SF1 (IntAct) [PMID 28877994]; SFPQ (IntAct) [PMID 28877994]; SGF29 (IntAct) [PMID 28877994]; SGTA (IntAct) [PMID 28877994]; SH3GL1 (IntAct) [PMID 28877994]; SH3KBP1 (IntAct) [PMID 28877994]; SHKBP1 (IntAct) [PMID 28877994]; SIPA1L3 (IntAct) [PMID 28877994].
SEC13 interacts with SIRT7 (BioGRID) [PMID 22586326]; SKA3 (BioGRID) [PMID 33106477]; SLBP (IntAct) [PMID 28877994]; SLC12A2 (BioGRID) [PMID 22939629]; SLC25A46 (BioGRID) [PMID 32877691]; SLC2A1 (IntAct) [PMID 28877994]; SLC2A3 (IntAct) [PMID 28877994]; SLC3A2 (IntAct) [PMID 28877994]; SMARCB1 (IntAct) [PMID 30108113]; SMN1 (IntAct) [PMID 28877994]; SMN2 (IntAct) [PMID 28877994]; SMPDL3B (IntAct) [PMID 28877994]; SMTN (IntAct) [PMID 28877994]; SNRNP70 (IntAct) [PMID 28877994]; SNW1 (IntAct) [PMID 28877994]; SNX9 (IntAct) [PMID 28877994]; SORBS1 (IntAct) [PMID 28877994]; SORBS2 (IntAct) [PMID 28877994]; SORBS3 (IntAct) [PMID 28877994]; SORD (IntAct) [PMID 28877994]; SOX5 (IntAct/BioGRID) [PMID 35140242]; SPDL1 (IntAct/BioGRID) [PMID 26186194, 28514442, 33961781]; SPECC1 (IntAct) [PMID 28877994]; SPECC1L (IntAct) [PMID 28877994]; SPINT1 (IntAct) [PMID 28877994].
SEC13 interacts with SPTAN1 (IntAct) [PMID 28877994]; SPTBN1 (IntAct) [PMID 28877994]; SQSTM1 (IntAct) [PMID 28877994]; SRC (IntAct) [PMID 28877994]; SRRM2 (IntAct) [PMID 28877994]; SRRT (IntAct) [PMID 28877994]; SSB (IntAct) [PMID 28877994]; SSR1 (IntAct) [PMID 28877994]; STAM (BioGRID) [PMID 29604273]; STAM2 (BioGRID) [PMID 19054391]; STARD10 (IntAct) [PMID 28877994]; STK38L (IntAct) [PMID 30108113]; STOML2 (IntAct) [PMID 28877994]; STON2 (IntAct) [PMID 28877994]; STRAP (IntAct) [PMID 28877994]; STUB1 (IntAct) [PMID 28877994]; STX3 (IntAct) [PMID 28877994]; STX7 (IntAct/BioGRID) [PMID 26186194, 28514442, 33961781]; SUGP1 (IntAct) [PMID 28877994]; SUGT1 (IntAct) [PMID 28877994]; SYNCRIP (IntAct) [PMID 28877994]; SYNJ1 (IntAct) [PMID 28877994]; SYNPO (IntAct) [PMID 28877994]; SZT2 (IntAct/BioGRID) [PMID 28199315]; TAB2 (IntAct) [PMID 14743216].
SEC13 interacts with TALDO1 (IntAct) [PMID 28877994]; TARDBP (IntAct) [PMID 28877994]; TBC1D2 (IntAct) [PMID 28877994]; TBC1D4 (IntAct) [PMID 28877994]; TBL1XR1 (IntAct) [PMID 28877994]; TBL2 (IntAct) [PMID 28877994]; TCEA1 (IntAct) [PMID 28877994]; TCOF1 (IntAct) [PMID 28877994]; TEC (IntAct/BioGRID) [PMID 32707033]; TFG (IntAct/BioGRID) [PMID 26186194, 28514442, 28877994, 33961781]; TFRC (IntAct) [PMID 28877994]; TGOLN2 (IntAct/BioGRID) [PMID 29568061]; THG1L (IntAct) [PMID 28877994]; THOC6 (IntAct) [PMID 28877994]; TIMM50 (IntAct) [PMID 28877994]; TJP1 (IntAct) [PMID 28877994]; TJP2 (IntAct) [PMID 28877994]; TJP3 (IntAct) [PMID 28877994]; TMEM43 (IntAct) [PMID 28877994]; TMOD1 (IntAct) [PMID 28877994]; TMOD3 (IntAct) [PMID 28877994]; TMPO (IntAct) [PMID 28877994]; TNIP2 (BioGRID) [PMID 27609421]; TNKS1BP1 (IntAct) [PMID 28877994]; TNRC6A (IntAct) [PMID 28877994].
SEC13 interacts with TNRC6B (IntAct) [PMID 28877994]; TOM1 (IntAct) [PMID 28877994]; TOMM40 (IntAct) [PMID 28877994]; TP53 (BioGRID) [PMID 29653964]; TPCN1 (BioGRID) [PMID 35271311]; TPD52 (BioGRID) [PMID 35831314]; TPM1 (IntAct) [PMID 28877994]; TRAF5 (IntAct/BioGRID) [PMID 25416956, 32296183]; TRIM28 (IntAct) [PMID 28877994]; TRIM29 (BioGRID) [PMID 35831314]; TRIM67 (BioGRID) [PMID 36215168]; TRIOBP (IntAct) [PMID 28877994]; TUBA1B (IntAct) [PMID 28877994]; TUFM (IntAct) [PMID 28877994]; TWF1 (IntAct) [PMID 28877994]; TWF2 (IntAct) [PMID 28877994]; UACA (IntAct) [PMID 28877994]; UBB (IntAct) [PMID 28877994]; UBE2I (IntAct/BioGRID) [PMID 26496610]; UBXN1 (IntAct) [PMID 28877994]; UNC45A (IntAct) [PMID 28877994]; USP5 (IntAct) [PMID 28877994]; USP7 (IntAct) [PMID 28877994]; VCL (IntAct) [PMID 28877994]; VCP (IntAct/BioGRID) [PMID 28877994, 29540532].
SEC13 interacts with VIL1 (IntAct) [PMID 28877994]; VPS26A (IntAct) [PMID 28877994]; VPS37B (IntAct) [PMID 28877994]; VTA1 (IntAct) [PMID 28877994]; WDFY1 (BioGRID) [PMID 35831314]; WDR1 (IntAct) [PMID 28877994]; WDR18 (IntAct) [PMID 28877994]; WDR24 (IntAct/BioGRID) [PMID 23723238, 25263562, 26186194, 28199315, 28514442, 33961781 and 1 more]; WDR44 (HPRD) [PMID 10747849]; WDR5 (IntAct/BioGRID) [PMID 28877994, 33022573]; WDR59 (IntAct/BioGRID) [PMID 25263562, 26186194, 28199306, 28199315, 28514442, 33961781 and 1 more]; WDR77 (IntAct) [PMID 28877994]; WDR82 (IntAct) [PMID 28877994]; WEE2-AS1 (BioGRID) [PMID 36123327]; XPO1 (BioGRID) [PMID 26673895]; XRCC1 (IntAct) [PMID 28877994]; XRCC5 (IntAct) [PMID 28877994]; XRCC6 (IntAct) [PMID 28877994]; XRN1 (IntAct) [PMID 28877994]; XRN2 (IntAct) [PMID 28877994]; YAP1 (IntAct) [PMID 28877994]; YBX1 (IntAct) [PMID 28877994]; YES1 (IntAct) [PMID 28877994]; YJU2 (IntAct/BioGRID) [PMID 28514442]; YWHAE (IntAct) [PMID 28877994].
SEC13 interacts with ZBED1 (IntAct) [PMID 28877994]; ZBTB5 (IntAct/BioGRID) [PMID 28514442]; ZCCHC3 (IntAct) [PMID 28877994]; ZNF703 (IntAct) [PMID 28877994]; ZRANB1 (BioGRID) [PMID 35944360].
SEC13 is in a complex with AAAS (IntAct) [PMID 12791264, 14681455, 23090414, 24315095, 26416747, 27016207 and 3 more]; AHCTF1 (IntAct) [PMID 12791264, 14681455, 23090414, 24315095, 26416747, 27016207 and 3 more]; DEPDC5 (CORUM) [PMID 23723238]; GLE1 (IntAct) [PMID 12791264, 14681455, 23090414, 24315095, 26416747, 27016207 and 3 more]; MIOS (IntAct/CORUM) [PMID 14681455, 23723238, 28199315]; NDC1 (IntAct) [PMID 12791264, 14681455, 23090414, 24315095, 26416747, 27016207 and 3 more]; NPRL2 (CORUM) [PMID 23723238, 28199315]; NPRL3 (CORUM) [PMID 23723238, 28199315]; NUP107 (IntAct/CORUM) [PMID 12791264, 14681455, 15146057, 23090414, 24315095, 26416747 and 4 more]; NUP133 (IntAct/CORUM) [PMID 12791264, 14681455, 15146057, 23090414, 24315095, 26416747 and 4 more]; NUP153 (IntAct) [PMID 12791264, 14681455, 23090414, 24315095, 26416747, 27016207 and 3 more]; NUP155 (IntAct) [PMID 12791264, 14681455, 23090414, 24315095, 26416747, 27016207 and 3 more]; NUP160 (IntAct/CORUM) [PMID 12791264, 14681455, 15146057, 23090414, 24315095, 26416747 and 4 more]; NUP188 (IntAct) [PMID 12791264, 14681455, 23090414, 24315095, 26416747, 27016207 and 3 more]; NUP205 (IntAct) [PMID 12791264, 14681455, 23090414, 24315095, 26416747, 27016207 and 3 more]; NUP210 (IntAct) [PMID 12791264, 14681455, 23090414, 24315095, 26416747, 27016207 and 3 more]; NUP214 (IntAct) [PMID 12791264, 14681455, 23090414, 24315095, 26416747, 27016207 and 3 more]; NUP35 (IntAct) [PMID 12791264, 14681455, 23090414, 24315095, 26416747, 27016207 and 3 more]; NUP37 (IntAct/CORUM) [PMID 12791264, 14681455, 15146057, 23090414, 24315095, 26416747 and 4 more]; NUP42 (IntAct) [PMID 12791264, 14681455, 23090414, 24315095, 26416747, 27016207 and 3 more]; NUP43 (IntAct/CORUM) [PMID 12791264, 14681455, 15146057, 23090414, 24315095, 26416747 and 4 more]; NUP50 (IntAct) [PMID 12791264, 14681455, 23090414, 24315095, 26416747, 27016207 and 3 more]; NUP54 (IntAct) [PMID 12791264, 14681455, 23090414, 24315095, 26416747, 27016207 and 3 more]; NUP58 (IntAct) [PMID 12791264, 14681455, 23090414, 24315095, 26416747, 27016207 and 3 more]; NUP62 (IntAct) [PMID 12791264, 14681455, 23090414, 24315095, 26416747, 27016207 and 3 more].
SEC13 is in a complex with NUP85 (IntAct/CORUM) [PMID 12791264, 14681455, 15146057, 23090414, 24315095, 26416747 and 4 more]; NUP88 (IntAct) [PMID 12791264, 14681455, 23090414, 24315095, 26416747, 27016207 and 3 more]; NUP93 (IntAct) [PMID 12791264, 14681455, 23090414, 24315095, 26416747, 27016207 and 3 more]; NUP98 (CORUM) [PMID 15146057]; POM121 (IntAct) [PMID 12791264, 14681455, 23090414, 24315095, 26416747, 27016207 and 3 more]; RAE1 (IntAct) [PMID 12791264, 14681455, 23090414, 24315095, 26416747, 27016207 and 3 more]; RANBP2 (IntAct) [PMID 12791264, 14681455, 23090414, 24315095, 26416747, 27016207 and 3 more]; SAR1A (IntAct) [PMID 14681455, 27413010, 30065114, 35101600, 36594468]; SAR1B (IntAct) [PMID 14681455, 27413010, 30065114, 35101600, 36594468]; SEC24A (IntAct) [PMID 14681455, 27413010, 30065114, 35101600, 36594468]; SEC24B (IntAct) [PMID 14681455, 27413010, 30065114, 35101600, 36594468]; SEC24C (IntAct) [PMID 14681455, 27413010, 30065114, 35101600, 36594468]; SEC24D (IntAct) [PMID 14681455, 27413010, 30065114, 35101600, 36594468]; SEC31A (IntAct) [PMID 14681455, 27413010, 30065114, 35101600, 36594468]; SEC31B (IntAct) [PMID 14681455, 27413010, 30065114, 35101600, 36594468]; SEH1L (IntAct/CORUM) [PMID 12791264, 14681455, 15146057, 23090414, 23723238, 24315095 and 6 more]; SZT2 (CORUM) [PMID 28199315]; TPR (IntAct) [PMID 12791264, 14681455, 23090414, 24315095, 26416747, 27016207 and 3 more]; WDR24 (IntAct/CORUM) [PMID 14681455, 23723238, 28199315]; WDR59 (IntAct/CORUM) [PMID 14681455, 23723238, 28199315].